PHOSPHO2 (Homo sapiens): relations recorded in curated interaction databases

PHOSPHO2 interacts with ATP5PF (IntAct/BioGRID) [PMID 32296183]; C1QTNF2 (IntAct/BioGRID) [PMID 32296183]; CPNE4 (IntAct/BioGRID) [PMID 28514442]; DDX39A (BioGRID) [PMID 32393512]; DNTTIP1 (IntAct/BioGRID) [PMID 28514442, 33961781]; FLNA (IntAct/BioGRID) [PMID 32296183]; GKAP1 (IntAct/BioGRID) [PMID 32296183]; JPH3 (IntAct) [PMID 32814053]; NAB2 (IntAct/BioGRID) [PMID 25416956, 32296183]; SIGLEC5 (IntAct/BioGRID) [PMID 28514442, 33961781]; SPARC (IntAct/BioGRID) [PMID 30021884]; TSEN15 (IntAct/BioGRID) [PMID 32296183]; VHL (IntAct) [PMID 32814053]; WASHC3 (IntAct/BioGRID) [PMID 32296183].